# aspartate transmembrane transport

Organism: Homo sapiens
Source: Gene Ontology annotations
Aspect: biological process
Evidence codes: IBA biological aspect of ancestor; IDA direct assay; IEA electronic annotation; IMP mutant phenotype; TAS traceable author statement

The process in which aspartate is transported across a lipid bilayer, from one side of a membrane to the other.

Genes annotated directly (12):
- SLC25A12 (solute carrier family 25 member 12): involved in, IDA PMID:11566871; IDA PMID:19641205; IDA PMID:24515575; IBA; 1 more
- LRRC8A (leucine rich repeat containing 8 VRAC subunit A): involved in, IBA; IEA
- SLC7A13 (solute carrier family 7 member 13): involved in, IEA
- LRRC8D (leucine rich repeat containing 8 VRAC subunit D): involved in, IMP PMID:28193731; IBA
- LRRC8C (leucine rich repeat containing 8 VRAC subunit C): involved in, IBA; IEA
- LRRC8E (leucine rich repeat containing 8 VRAC subunit E): involved in, IMP PMID:28193731; IBA
- SLC25A18 (solute carrier family 25 member 18): involved in, IBA
- SLC1A6 (solute carrier family 1 member 6): involved in, TAS PMID:7791878
- SLC3A1 (solute carrier family 3 member 1): involved in, IEA
- SLC25A22 (solute carrier family 25 member 22): involved in, IBA
- SLC25A13 (solute carrier family 25 member 13): involved in, IDA PMID:11566871; IBA; IEA
- LRRC8B (leucine rich repeat containing 8 VRAC subunit B): involved in, IBA

Further genes annotated to more specific terms (7):
- UCP2 (uncoupling protein 2)
- SLC1A4 (solute carrier family 1 member 4)
- SLC1A2 (solute carrier family 1 member 2)
- SLC1A3 (solute carrier family 1 member 3)
- SLC1A5 (solute carrier family 1 member 5)
- NTSR1 (neurotensin receptor 1)
- SLC1A1 (solute carrier family 1 member 1)

Identifier: GO:0015810
Parent terms: is a amino acid transmembrane transport; is a C4-dicarboxylate transport; is a acidic amino acid transport; is a nitrogen compound transport; is a carboxylic acid transmembrane transport
Child terms with annotated genes: D-aspartate transmembrane transport (4); L-aspartate transmembrane transport (11)
